Structure: dermomyotome
Species: Mus musculus
Database: Alliance of Genome Resources curated wild-type expression
Identifier: EMAPA:31109
Parent terms: part of somite
Child terms with annotated genes: trunk dermomyotome (145); tail dermomyotome (41); dermatome (34); myotome (213)
Aspect: anatomical structure

Genes expressed here (116):
- Alx4 (aristaless-like homeobox 4): (TS17, RNA in situ) PMID:15162501
- Atxn3 (ataxin 3): (TS15, immunohistochemistry) PMID:20668528
- Baalc (brain and acute leukemia, cytoplasmic): (TS18, immunohistochemistry) PMID:15749074
- Bmp4 (bone morphogenetic protein 4): (TS17, RNA in situ) PMID:15162501
- Boc (BOC cell adhesion associated, oncogene regulated): (TS19, RNA in situ) PMID:11891987; (TS17, RNA in situ) PMID:11891987; 1 more
- Ccbe1 (collagen and calcium binding EGF domains 1): (TS15, RNA in situ) PMID:22252499; (TS17, RNA in situ) PMID:22252499
- Cdh2 (cadherin 2): (TS14, RNA in situ) PMID:7750650
- Cdkn1a (cyclin dependent kinase inhibitor 1A): (TS16, RNA in situ) PMID:7863329; (TS17, RNA in situ) PMID:9651526
- Cdkn1c (cyclin dependent kinase inhibitor 1C): (TS16, RNA in situ) PMID:7729684
- Cdon (cell adhesion associated, oncogene regulated): (TS19, RNA in situ) PMID:10974670; (TS17, RNA in situ) PMID:10974670; 2 more
- Cdx1 (caudal type homeobox 1): (TS15, RNA in situ) PMID:10938132
- Cited2 (Cbp/p300-interacting transactivator, with Glu/Asp-rich carboxy-terminal domain, 2): (TS15, RNA in situ) PMID:15162501
- Ctnnal1 (catenin alpha like 1): (TS17, knock-in reporter) PMID:32258033
- Dach2 (dachshund family transcription factor 2): (TS15, RNA in situ) PMID:11287190
- Dmrt2 (doublesex and mab-3 related transcription factor 2): (TS17, RNA in situ) PMID:16387292
- Dock1 (dedicator of cytokinesis 1): (TS17, RNA in situ) PMID:18820033
- Dusp6 (dual specificity phosphatase 6): (TS19, RNA in situ) PMID:12128234; (TS15, RNA in situ) PMID:12128234
- Efna3 (ephrin A3): (TS15, RNA in situ) PMID:16466970
- En1 (engrailed 1): (TS22, immunohistochemistry) PMID:19940436; (TS20, immunohistochemistry) PMID:19940436; 5 more
- Epha3 (Eph receptor A3): (TS17, RNA in situ) PMID:8812059
- Etv1 (ets variant 1): (TS17, RNA in situ) PMID:9285689
- Etv4 (ets variant 4): (TS17, RNA in situ) PMID:9285689
- Etv5 (ets variant 5): (TS17, RNA in situ) PMID:9285689
- Fam181b (family with sequence similarity 181, member B): (TS18, RNA in situ) PMID:26407640; (TS16, RNA in situ) PMID:26407640; 1 more
- Fgf11 (fibroblast growth factor 11): (TS20, RNA in situ) PMID:10644718
- Fgf6 (fibroblast growth factor 6): (TS15, RNA in situ) PMID:8344469
- Fgf7 (fibroblast growth factor 7): (TS22, RNA in situ) PMID:7655084
- Fgf8 (fibroblast growth factor 8): (TS16, RNA in situ) PMID:28893950
- Fn1 (fibronectin 1): (TS17, RNA in situ) PMID:26845241; (TS19, RNA in situ) PMID:26845241
- Foxb1 (forkhead box B1): (TS14, RNA in situ) PMID:8861101
- Foxj3 (forkhead box J3): (TS17, RNA in situ) PMID:15366017
- Fstl1 (follistatin-like 1): (TS15, RNA in situ) PMID:17129766
- Fzd1 (frizzled class receptor 1): (TS15, RNA in situ) PMID:10559494; (TS14, RNA in situ) PMID:10559494
- Fzd3 (frizzled class receptor 3): (TS15, RNA in situ) PMID:10559494
- Fzd6 (frizzled class receptor 6): (TS17, RNA in situ) PMID:10559494
- Fzd7 (frizzled class receptor 7): (TS14, RNA in situ) PMID:10559494; (TS17, RNA in situ) PMID:10559494
- Gas1 (growth arrest specific 1): (TS15, RNA in situ) PMID:11231094; (TS15, RNA in situ) PMID:11572986
- Gli3 (GLI-Kruppel family member GLI3): (TS15, RNA in situ) PMID:14602680
- Glis1 (GLIS family zinc finger 1): (TS17, RNA in situ) PMID:12042312
- Hey1 (hairy/enhancer-of-split related with YRPW motif 1): (TS17, RNA in situ) PMID:10415358; (TS17, RNA in situ) PMID:10588864
- Hic1 (hypermethylated in cancer 1): (TS15, RNA in situ) PMID:10072440; (TS19, RNA in situ) PMID:10072440; 2 more
- Hmga1 (high mobility group AT-hook 1): (TS17, RNA in situ) PMID:8957086
- Id1 (inhibitor of DNA binding 1, HLH protein): (TS16, RNA in situ) PMID:8405673; (TS20, RNA in situ) PMID:8405673
- Ism1 (isthmin 1, angiogenesis inhibitor): (TS15, RNA in situ) PMID:24675886
- Itga4 (integrin alpha 4): (TS16, immunohistochemistry) PMID:15366018; (TS17, RNA in situ) PMID:15366018; 1 more
- Itga6 (integrin alpha 6): (TS19, immunohistochemistry) PMID:15366018; (TS14, RNA in situ) PMID:15366018; 1 more
- Kirrel3 (kirre like nephrin family adhesion molecule 3): (TS19, RNA in situ) PMID:22205279; (TS15, RNA in situ) PMID:22205279; 1 more
- Krit1 (KRIT1, ankyrin repeat containing): (TS17, RNA in situ) PMID:12204286; (TS20, RNA in situ) PMID:12204286; 1 more
- Lbx1 (ladybird homeobox 1): (TS15, RNA in situ) PMID:10653966; (TS15, RNA in situ) PMID:10603359; 5 more
- Lef1 (lymphoid enhancer binding factor 1): (TS17, immunohistochemistry) PMID:20006729
- Lmo4 (LIM domain only 4): (TS14, RNA in situ) PMID:9736723
- Mcc (mutated in colorectal cancers): (TS15, knock-in reporter) PMID:22016184; (TS17, knock-in reporter) PMID:22016184; 1 more
- Mdm2 (MDM2 proto-oncogene): (TS17, RNA in situ) PMID:9651526; (TS19, RNA in situ) PMID:9651526
- Meg3 (maternally expressed 3): (TS15, RNA in situ) PMID:9626496
- Meox1 (mesenchyme homeobox 1): (TS14, immunohistochemistry) PMID:7734393; (TS17, RNA in situ) PMID:9389448; 4 more
- Meox2 (mesenchyme homeobox 2): (TS14, immunohistochemistry) PMID:9118475
- Met (met proto-oncogene, receptor tyrosine kinase): (TS15, RNA in situ) PMID:10653966; (TS15, RNA in situ) PMID:8982163; 3 more
- Mga (MAX gene associated): (TS17, knock-in reporter) PMID:29066359
- Mir103-1 (microRNA 103-1): (TS17, RNA in situ) PMID:20558326
- Mir103-2 (microRNA 103-2): (TS17, RNA in situ) PMID:20558326
- Mir130a (microRNA 130a): (TS17, RNA in situ) PMID:20558326
- Mir31 (microRNA 31): (TS17, RNA in situ) PMID:19100730
- Mkx (mohawk homeobox): (TS17, RNA in situ) PMID:16408284; (TS19, RNA in situ) PMID:16408284; 1 more
- Msc (musculin): (TS17, RNA in situ) PMID:9892671
- Myf5 (myogenic factor 5): (TS19, knock-in reporter) PMID:15964993; (TS19, knock-in reporter) PMID:29674978; 10 more
- Myf6 (myogenic factor 6): (TS15, RNA in situ) PMID:12204280
- Myod1 (myogenic differentiation 1): (TS19, RNA in situ) PMID:8633043; (TS15, RNA in situ) PMID:15385444; 1 more
- Myog (myogenin): (TS16, RNA in situ) PMID:7863329; (TS20, immunohistochemistry) PMID:26586200; 6 more
- Nav2 (neuron navigator 2): (TS17, RNA in situ) PMID:19026994
- Ncam1 (neural cell adhesion molecule 1): (TS15, immunohistochemistry) PMID:8176756
- Neurl1a (neuralized E3 ubiquitin protein ligase 1A): (TS17, RNA in situ) PMID:11585928
- Ntf3 (neurotrophin 3): (TS19, RNA in situ) PMID:8764654
- P2ry6 (pyrimidinergic receptor P2Y, G-protein coupled, 6): (TS18, immunohistochemistry) PMID:21413988; (TS14, immunohistochemistry) PMID:21413988
- Parm1 (prostate androgen-regulated mucin-like protein 1): (TS20, RNA in situ) PMID:22766399
- Pax3 (paired box 3): (TS17, RNA in situ) PMID:9428409; (TS17, RNA in situ) PMID:17592144; 52 more
- Pax7 (paired box 7): (TS16, immunohistochemistry) PMID:15964993; (TS17, knock-in reporter) PMID:15132998; 4 more
- Pbx1 (pre B cell leukemia homeobox 1): (TS17, immunohistochemistry) PMID:11118899
- Pclaf (PCNA clamp associated factor): (TS19, RNA in situ) PMID:16815099
- Pcsk5 (proprotein convertase subtilisin/kexin type 5): (TS15, RNA in situ) PMID:8698813
- Pgrmc1 (progesterone receptor membrane component 1): (TS16, RNA in situ) PMID:12210140
- Pitx2 (paired-like homeodomain transcription factor 2): (TS17, RNA in situ) PMID:9026314; (TS17, RNA in situ) PMID:9539779
- Pknox2 (Pbx/knotted 1 homeobox 2): (TS20, immunohistochemistry) PMID:12412021
- Plpp3 (phospholipid phosphatase 3): (TS18, knock-in reporter) PMID:19123136
- Pomt1 (protein-O-mannosyltransferase 1): (TS18, RNA in situ) PMID:15383666
- Prkd3 (protein kinase D3): (TS16, immunohistochemistry) PMID:18439271
- Prrx1 (paired related homeobox 1): (TS15, RNA in situ) PMID:1360403; (TS15, RNA in situ) PMID:7577675; 1 more
- Rdh10 (retinol dehydrogenase 10 (all-trans)): (TS14, RNA in situ) PMID:17473173; (TS15, RNA in situ) PMID:17849458
- Rdh5 (retinol dehydrogenase 5): (TS18, RNA in situ) PMID:9539749
- Robo1 (roundabout guidance receptor 1): (TS15, RNA in situ) PMID:10433822; (TS19, RNA in situ) PMID:10433822; 1 more
- Rps6ka3 (ribosomal protein S6 kinase A3): (TS15, RNA in situ) PMID:12711546
- Scube3 (signal peptide, CUB domain, EGF-like 3): (TS19, knock-in reporter) PMID:20957652
- Sema3a (sema domain, immunoglobulin domain (Ig), short basic domain, secreted, (semaphorin) 3A): (TS19, RNA in situ) PMID:18262512
- Sema6a (sema domain, transmembrane domain (TM), and cytoplasmic domain, (semaphorin) 6A): (TS19, RNA in situ) PMID:9204478
- Septin9 (septin 9): (TS15, RNA in situ) PMID:12039034
- Sgca (sarcoglycan, alpha (dystrophin-associated glycoprotein)): (TS21, RNA in situ) PMID:25091331; (TS20, RNA in situ) PMID:25091331
- Shisa2 (shisa family member 2): (TS14, RNA in situ) PMID:16773659
- Sim1 (single-minded family bHLH transcription factor 1): (TS15, RNA in situ) PMID:8812055; (TS16, RNA in situ) PMID:19123137; 3 more
- Six1 (sine oculis-related homeobox 1): (TS19, knock-in reporter) PMID:12834866; (TS20, knock-in reporter) PMID:12834866; 1 more
- Slit1 (slit guidance ligand 1): (TS17, RNA in situ) PMID:10433822; (TS19, RNA in situ) PMID:10433822
- Slit3 (slit guidance ligand 3): (TS19, RNA in situ) PMID:15511637
- Sp5 (trans-acting transcription factor 5): (TS18, RNA in situ) PMID:11071760; (TS20, RNA in situ) PMID:11071760; 1 more
- Sparcl1 (SPARC-like 1): (TS14, RNA in situ) PMID:9732554
- Spred2 (sprouty-related EVH1 domain containing 2): (TS17, knock-in reporter) PMID:20882678; (TS15, knock-in reporter) PMID:20882678
- Sulf2 (sulfatase 2): (TS19, knock-in reporter) PMID:17593974; (TS17, knock-in reporter) PMID:17593974
- Tcf15 (transcription factor 15): (TS19, RNA in situ) PMID:17490632; (TS17, RNA in situ) PMID:35618666; 1 more
- Tes (testin LIM domain protein): (TS17, RNA in situ) PMID:14516664
- Tle3 (transducin-like enhancer of split 3): (TS20, RNA in situ) PMID:8989517; (TS16, RNA in situ) PMID:8989517
- Trp53 (transformation related protein 53): (TS17, RNA in situ) PMID:9651526; (TS19, RNA in situ) PMID:9651526
- Twist1 (twist basic helix-loop-helix transcription factor 1): (TS17, RNA in situ) PMID:8573722; (TS15, RNA in situ) PMID:8573722; 1 more
- Wnt11 (WNT family member 11): (TS19, RNA in situ) PMID:18364260
- Zfp462 (zinc finger protein 462): (TS19, RNA in situ) PMID:17207666
- Zfp536 (zinc finger protein 536): (TS19, RNA in situ) PMID:19398580; (TS17, RNA in situ) PMID:19398580
- Zic1 (zinc finger protein of the cerebellum 1): (TS15, RNA in situ) PMID:15895369
- Zic2 (zinc finger protein of the cerebellum 2): (TS15, immunohistochemistry) PMID:21211521
- Zic3 (zinc finger protein of the cerebellum 3): (TS15, RNA in situ) PMID:15895369
- Zic4 (zinc finger protein of the cerebellum 4): (TS17, RNA in situ) PMID:15895369; (TS15, RNA in situ) PMID:15895369

Further genes annotated to more specific terms (258):
Acta1, Acta2, Actc1, Actn2, Actn3, Acvr2a, Adam12, Adam19, Adgre1, Adgrg6, Adss1, Aebp1, Akt2, Ambp, Ank1, Ankrd1, Ankrd2, Ano5, Anxa11, Apod, Arid5b, Arl4a, Arx, Ascl2, Ate1,
Atoh8, Atp1a2, Bcor, Bex1, Bhlhe41, Bin1, Casp3, Casq1, Cdh11, Cdh15, Cdkn1b, Cfl1, Cfl2, Chrdl1, Ckb, Cmklr1, Col1a1, Col1a2, Col3a1, Col6a1, Crabp1, Crabp2, Cryab, Csrp1, Csrp3,
Cxcr2, Cxcr4, Daam2, Dach1, Dag1, Dct, Des, Dlg1, Dll1, Dmd, Dock5, Dpp8, Dpp9, Dync1i1, Ebf2, Egfl6, Egln3, En2, Eno3, Erbb3, Eya4, Fat1, Fgf10, Fgf4, Fgf5,
Fgf9, Fgfr1, Fgfr4, Flna, Flnc, Flrt3, Foxc1, Foxc2, Foxk1, Foxo1, Fst, Fzd8, Fzd9, Gabpa, Gabpb1, Gadd45a, Gadd45g, Gbx1, Gja1, Gm34220, Gnas, Grem1, Gtf2ird1, Hacd1, Hbegf,
Hck, Hdac9, Hes6, Heyl, Hipk2, Hipk3, Hmgb1, Hoxa5, Hoxb1, Hoxb4, Hoxd1, Hsp90aa1, Id2, Id3, Igdcc4, Igf2bp1, Ippk, Itga1, Itga5, Itga7, Itgb1, Kcne5, Kit, Kitl, Klhl41,
Kremen1, Lama1, Lama2, Lfng, Lgals1, Lingo1, Lmcd1, Lyve1, Mab21l2, Mafa, Mef2a, Mef2b, Mef2c, Mef2d, Meis2, Mest, Mir1a-1, Mir1a-2, Mir27b, Mki67, Mrln, Mstn, Msx1, Mtss1, Musk,
Myh3, Myh4, Myh7, Myh8, Myl1, Myl4, Mylpf, Mymk, Myot, Nbl1, Neb, Nes, Nfix, Notch3, Nr2f1, Nr2f2, Nrk, Or52e19b, Palld, Palmd, Pcdh19, Pdgfa, Pdgfc, Pdgfra, Pdlim7,
Pecam1, Pitrm1, Popdc2, Prdm1, Prickle1, Prox1, Prtg, Ptprc, Rasl10b, Rb1, Rbm24, Rbp7, Rcor2, Rest, Rflna, Rflnb, Rgma, Rian, Rock2, Ror1, Ror2, Rxrg, Ryr1, S100a4, Scube1,
Sdc2, Selenon, Selenop, Sema3c, Sema5a, Serpinh1, Sfrp1, Sfrp2, Sin3a, Six2, Six4, Skil, Slk, Sln, Snai1, Sox11, Sox12, Sox4, Sox8, Sox9, Spry4, Srf, Stc1, Stra6, Synm,
Synpo2l, Tagln, Tbx2, Tbx3, Tead1, Tead4, Tgfb2, Tle4, Tle5, Tmod1, Tmsb4x, Tnfrsf19, Tnnt3, Trim54, Trps1, Tshz1, Ttn, Twist2, Twsg1, Uncx, Vegfb, Vgll2, Vgll3, Vtn, Wnt16,
Yaf2, Yap1, Ywhae, Zbtb7b, Zeb1, Zeb2, Zfp24, Zfp704
